Organism: Homo sapiens
Source: miEAA, miRPathDB GO Biological process mature

microRNAs (10):
hsa-miR-1-3p hsa-miR-126-3p hsa-miR-149-5p hsa-miR-29a-3p hsa-miR-29b-3p hsa-miR-29c-3p hsa-miR-4761-3p hsa-miR-663a hsa-miR-6782-5p hsa-miR-92a-2-5p

microRNA set: positive regulation of substrate adhesion-dependent cell spreading
